Organism: Homo sapiens
Source: Probes & Drugs

Targets (4):
- FAAH (fatty acid amide hydrolase): covalent
- GSK3A (glycogen synthase kinase 3 alpha): biochemical pActivity 5.7
- GSK3B (glycogen synthase kinase 3 beta): biochemical pActivity 5.7
- MGLL (monoglyceride lipase): covalent; biochemical pActivity 5.12

Compound: N-Phenethylmaleimide
